GO term: dol-P-Man:Man(5)GlcNAc(2)-PP-Dol alpha-1,3-mannosyltransferase activity
Species: Sus scrofa
Database: Gene Ontology annotations
Description: Catalysis of the reaction: an alpha-D-Man-(1->2)-alpha-D-Man-(1->2)-alpha-D-Man-(1->3)-[alpha-D-Man-(1->6)]-beta-D-Man-(1->4)-beta-D-GlcNAc-(1->4)-alpha-D-GlcNAc-diphospho-di-trans,poly-cis-dolichol + a di-trans,poly-cis-dolichyl beta-D-mannosyl phosphate = an alpha-D-Man-(1->2)-alpha-D-Man-(1->2)-alpha-D-Man-(1->3)-[alpha-D-Man-(1->3)-alpha-D-Man-(1->6)]-beta-D-Man-(1->4)-beta-D-GlcNAc-(1->4)-alpha-D-GlcNAc-diphospho-di-trans,poly-cis-dolichol + a di-trans,poly-cis-dolichyl phosphate + H+.
Identifier: GO:0052925
Parent terms: is a alpha-1,3-mannosyltransferase activity; is a GlcNAc(2)-PP-Dol mannosyltransferase activity
Aspect: molecular function
Evidence codes: IBA biological aspect of ancestor; IEA electronic annotation

Genes annotated directly (1):
- ALG3 (ALG3 alpha-1,3- mannosyltransferase): enables, IEA; IBA
